Organism: Homo sapiens
Source: Enrichr library Rare Diseases GeneRIF ARCHS4 Predictions
Set type: genes associated with a disease
Resource: https://www.ncbi.nlm.nih.gov/gene/about-generif

Genes (200):
A1CF, A2M, ABCB11, ABCB4, ABCC2, ABCD1, ABCG5, ABCG8, ACAA1, ACOX2, ACSL1, ACSM5, ADH1A, ADH1B, ADH6, AFM, AGT, AGXT, AHSG, AKR1C4, ALB, ALDH4A1, AMBP, ANG, ANGPTL3,
ANO6, AOX1, APCS, APOA2, APOA5, APOB, APOC1, APOC2, APOC3, APOC4-APOC2, APOH, APOM, ARG1, ARHGEF10L, ASGR1, ASGR2, ASL, ATRN, BAAT, BCL3, BHMT2, C1RL, C2, C2orf72, C3,
C4A, C4B, C4BPA, C4B_2, C5, C6, C8A, C8B, C9, CERS2, CES1, CFB, CFH, CFHR2, CFHR5, CFI, CIDEB, CP, CPB2, CPN1, CTSA, CYP27A1, CYP2C8, CYP2C9, CYP2D6,
CYP2E1, CYP4A11, CYP8B1, DPYS, EPHX1, F11, F12, F13B, F2, F7, F9, FCGRT, FGA, FGFR4, FGG, FGL1, FMO5, FTCD, FURIN, G6PC1, GAA, GJB1, GLYCTK, GPC3, GRINA,
GRN, GYS2, H6PD, HAO1, HGD, HGFAC, HNF4A, HNMT, HP, HPD, HPN, HPR, HPX, HRG, HSD17B6, HYAL1, IGF2R, IL13RA1, INHBC, ITIH1, ITIH2, ITIH3, ITIH4, KHNYN, KNG1,
LAMP1, MAN2B1, MAT1A, MBL2, MGAT1, MLXIPL, MOGS, MST1, MST1P2, MTND4P20, NAGLU, NECTIN2, NR1H4, NR1I2, NUCB1, OAF, ORM1, ORM2, ORMDL3, OTC, P4HB, PAH, PC, PCK2, PLA2G12B,
PLG, PON1, POR, PROC, PRODH2, PROS1, RBP4, RBP5, RP4-608O15.3, RP5-966M1.6, RRBP1, RXRA, SAA4, SDS, SEC16B, SELENOP, SEMA4G, SEPHS2, SERPINA1, SERPINA11, SERPINA4, SERPINA5, SERPINA7, SERPINC1, SERPIND1,
SERPINF1, SERPINF2, SERPING1, SLC22A1, SLC22A7, SLC25A47, SLC2A2, SLC38A3, SLC39A14, SLCO1B1, SMLR1, SNTB1, SPSB1, SRC, STK40, TDO2, TF, TM4SF5, TMBIM1, TMEM37, UGT1A4, UGT2B10, UGT2B4, UGT2B7, VTN

Gene set: Legg-Calve-Perthes disease
